Organism: Homo sapiens
Source: GenCC gene-disease validity submissions

Genes (1):
- RPL15 (ribosomal protein L15): strong (autosomal dominant, Labcorp Genetics (formerly Invitae)) PMID:23812780 PMID:25042156; strong (autosomal dominant, PanelApp Australia) PMID:23812780 PMID:29599205

Disease: Diamond-Blackfan anemia 12
Identifier: MONDO:0014245
